microRNA set: UGGUUAU
Species: Sus scrofa
Database: miEAA, miRBase Seed family mature

microRNAs (1):
ssc-miR-487b
